rarab
Danio rerio, FishEnrichr library GO Biological Process 2018

Set type: genes annotated to a Gene Ontology biological process

Genes (20):
- cxcl11.7 (C-X-C motif chemokine ligand 11, tandem duplicate 7)
- esr1 (estrogen receptor 1)
- fabp1b.1 (fatty acid binding protein 1b, tandem duplicate 1)
- fabp2 (fatty acid binding protein 2, intestinal)
- gpr84 (G protein-coupled receptor 84)
- ighm (immunoglobulin heavy constant mu)
- ighz
- il1b (interleukin 1, beta)
- lta (lymphotoxin alpha (TNF superfamily, member 1))
- nr1d1 (nuclear receptor subfamily 1, group d, member 1)
- nr1d2b (nuclear receptor subfamily 1, group D, member 2b)
- nr1h4 (nuclear receptor subfamily 1, group H, member 4)
- nr1h5 (nuclear receptor subfamily 1, group H, member 5)
- nr2f5 (nuclear receptor subfamily 2, group F, member 5)
- pparda (peroxisome proliferator-activated receptor delta a)
- ppardb (peroxisome proliferator-activated receptor delta b)
- si:ch211-261n11
- si:dkey-23c22
- thrb (thyroid hormone receptor beta)
- tnfa (tumor necrosis factor a (TNF superfamily, member 2))
